3'-5' DNA/RNA helicase activity
Xenopus laevis, Gene Ontology annotations

Unwinding of a DNA/RNA duplex in the 3' to 5' direction, driven by ATP hydrolysis.

Identifier: GO:0033679
Synonyms: 3' to 5' DNA/RNA helicase activity; ATP-dependent 3' to 5' DNA/RNA helicase activity; ATP-dependent 3'-5' DNA/RNA helicase activity
Parent terms: is a DNA/RNA helicase activity
Aspect: molecular function
Evidence codes: IEA electronic annotation; ISS sequence or structural similarity

Genes annotated directly (2):
- dhx9.L (DEAH-box helicase 9 L homeolog): enables, IEA; ISS
- dhx9.S (DEAH-box helicase 9 S homeolog): enables, IEA
